Compound: ANISOCOUMARIN H
Species: Homo sapiens
Database: DSigDB
Evidence: ChEMBL activity

Targets (1):
- NFE2L2 (NFE2 like bZIP transcription factor 2): Potency 10322.5 nM
